# ER to Golgi ceramide transport

Organism: Canis lupus familiaris
Source: Gene Ontology annotations
Aspect: biological process
Evidence codes: IBA biological aspect of ancestor; IEA electronic annotation; ISS sequence or structural similarity

The directed movement of a ceramide from the endoplasmic reticulum (ER) to the Golgi. Ceramides are a class of lipid composed of sphingosine linked to a fatty acid.

Genes annotated directly (3):
- CERT1 (ceramide transporter 1): involved in, IEA
- PLEKHA8 (pleckstrin homology domain containing A8): involved in, IBA; IEA; ISS
- SGPP1 (sphingosine-1-phosphate phosphatase 1): involved in, IEA

Identifier: GO:0035621
Synonyms: endoplasmic reticulum to Golgi ceramide transport; ER to Golgi ceramide translocation; non-vesicular ceramide trafficking
Parent terms: is a intracellular lipid transport; is a ceramide transport
